Set: autoimmune disease
Species: Homo sapiens
Database: Enrichr library OMIM Expanded
Set type: genes associated with a disease
Resource: http://www.omim.org/downloads

Genes (83):
ADCY1, ADCY2, ADCY5, ADORA2A, ADRB2, AHR, AIP, AIS3, AIS4, AKAP13, APC, ARHGEF4, ARNT, AXIN2, BUB1, CAV1, CAV3, CCND1, CDK1, CDX2, CEBPA, CELIAC6, CGA, CREB1, CREBBP,
CRHR1, CSNK2A1, CSNK2A2, CTBP1, CTNNB1, CXCR2, DRD1, DRD2, EGFR, EP300, FOS, FOXD3, FUS, GIPC1, GNAI2, GNAQ, GNAS, GTF2B, HDAC2, HMGA2, HNF1A, HNF1B, HNF4A, HSP90AA1, IGF1R,
IQGAP1, JAK1, JAK2, KPNA2, LHB, LHCGR, MEN1, NCOR2, NFKB1, NHERF1, NLRP1, NR2F1, OPRD1, PIK3R1, PLAG1, POU2F1, PPARA, PPP2CA, PRKACA, PTGIR, PTK2, PTPN13, PTPRK, PTPRU, RELA,
RGS18, SMAD1, STAT3, TFAP2A, THRA, TSHB, TSHR, VIPR1
